3',5'-cyclic-GMP phosphodiesterase activity
Canis lupus familiaris, Gene Ontology annotations

Catalysis of the reaction: 3',5'-cyclic GMP + H2O = GMP + H+.

Identifier: GO:0047555
Synonyms: 3',5' cyclic-GMP phosphodiesterase activity; cGMP phosphodiesterase activity; cGMP-specific phosphodiesterase activity; cyclic GMP phosphodiesterase activity; guanosine cyclic 3',5'-phosphate phosphodiesterase activity
Parent terms: is a 3',5'-cyclic-nucleotide phosphodiesterase activity
Child terms with annotated genes: calmodulin-activated dual specificity 3',5'-cyclic-GMP, 3',5'-cyclic-AMP phosphodiesterase activity (2); calmodulin-activated 3',5'-cyclic-GMP phosphodiesterase activity (1)
Aspect: molecular function
Evidence codes: EXP inferred from experiment; IBA biological aspect of ancestor; IEA electronic annotation; ISS sequence or structural similarity

Genes annotated directly (3):
- PDE6B (phosphodiesterase 6B): contributes to, IEA | enables, EXP PMID:8387203; IEA; IBA; ISS
- PDE6A (phosphodiesterase 6A): contributes to, IEA | enables, IEA; ISS; IBA
- PDE5A (phosphodiesterase 5A): enables, IEA; IBA; ISS

Genes annotated directly: enables, IEA (8):
PDE1A, PDE1B, PDE1C, PDE4B, PDE4C, PDE6H, PDE7A, PDE8A

Genes annotated directly: enables, IBA; IEA (8):
- PDE2A (phosphodiesterase 2A)
- PDE7B (phosphodiesterase 7B)
- PDE3A (phosphodiesterase 3A)
- A0A8I3PLB1
- PDE8B (phosphodiesterase 8B)
- PDE3B (phosphodiesterase 3B)
- PDE10A (phosphodiesterase 10A)
- PDE4A (phosphodiesterase 4A)

Genes annotated directly: enables, IEA; IBA (4):
- A0A8I3PT58
- PDE11A (phosphodiesterase 11A)
- PDE6C (phosphodiesterase 6C)
- PDE9A (phosphodiesterase 9A)
